Organism: Homo sapiens
Source: ChEA3 tissue library, lymphatic
Content: genes co-expressed with the factor in samples of this tissue

Co-expressed genes (300):
PRDM2 PHACTR2P1 KMT2A SETD2 C12orf42 PRRC2C SPEN GATAD2B USP24 SIPA1L1 ZHX2 ARID5B KAT6A ZNF506 SESN3 DNAJC19P5 WHAMM FBXL20 EP300 ELK4 FOXP1 CHD2 CD44 BACH2 AC131263.1
CCR7 AC010733.5 HIVEP2 PPTC7 CCNI NDE1 IGKV3D-7 KMT2E OTUD4 ATXN7 LY9 AC004824.1 AC004824.2 TRPV3 EZR RUBCN RP11-188C12.2 AKAP11 TNRC6B RP11-1113L8.6 HLA-U SMAD3 NECTIN4-AS1 CTD-2017C7.3 SETD5
MTRNR2L6 USF3 EREG RP11-712B9.6 CTD-2010I16.1 GNA13 DNAJB7 RPL21P123 AFTPH ZNF430 MTRNR2L10 SCAF4 B4GALT1 PIAS1 ZC3H12D CYP2F2P SLC12A6 BAZ1A PCF11 ZCCHC2 RP11-392O18.2 ZNF571 CCDC174 CD55 RP11-386I23.1
AP000936.1 OR7A5 TET2 BRAF UGT8 MTRNR2L2 HIVEP1 NSD3 PROSER3 BRD10 ATP5MFP6 PRDM4 RP5-1000K24.2 IGKV3-20 BTBD18 TMEM131 ZBTB25 KDM6B AC074338.4 ASH1L MTRNR2L11 TRIM38 CREBBP PKNOX1 CLLU1
PHC3 TNFAIP6 IGKV1-6 RP11-44D5.1 RAB30 PHF3 FNBP1 AL365202.1 PLEKHF2 JARID2 FAM193A NAP1L6P CTA-276O3.4 RP11-62J1.3 IL1B OLA1P3 AC005086.1 FGF9 FAM117B RP11-274B21.1 ZNF398 AKR1B10P2 AC005086.2 RFX7 IL1RN
EIF3EP2 NUAK2 EBF1 FARP2 RP11-603J24.9 SERTAD2 MARF1 CTD-2370N5.3 RP11-266I3.1 LAPTM5 KANSL1 SLC6A16 PHLPP2 PTK6 KDM7A IGLV2-28 ARRDC5 PATL1 PUS10 TPM3P7 SRARP JMJD1C IGLJ3 IGHV6-1 LRRC18
RP11-113K21.1 CDK12 AC013444.1 ZNF639 CNOT1 SOD2 AC007347.1 TRAJ35 STC1 ELF1 MYCBP2 RAB21 ZNF165 TMEM106A IGHJ3 HEATR6 DSC1 CTC-454I21.3 RP11-162G10.1 MAS1 CSNK2A2 NFKB1 RP1-128O3.5 MYH7B DYRK1A
VN1R83P UBE2R2 AL354828.2 SEBOX SERPINB9 TAF4B ZNF8 RP13-130D24.1 HK2 ZNF175 AC004953.1 TP53BP2 RNMT COBLL1 RC3H1 ZBTB24 ZNF675 BACH1 CTD-2547L16.3 KYNU FLJ42102 ATXN2 YBX1P8 TCP11L2 OPRM1
LRRC37A5P AP001052.1 POGZ CBL C12orf76 RP11-14I17.1 NIPBL HOOK3 ZBTB21 RLF USP36 ITPKB TAB2 REDIC1 AGO3 CDC42SE2 RP3-425C14.6 TUT4 BTLA PNRC1 RP3-453I5.2 MTRNR2L5 PDE6A RP11-231P20.6 SMCR8
TRAJ32 RNF38 BPTF ATXN7L1 ZDHHC2 TLK1 RP11-201O14.2 RPS16P5 KMT2C SAMD8 CCSER1 RP11-358L22.2 TTC21A CHD7 P2RY10 RNF111 AC090154.1 SPATA32 TMEM131L CCNT1 TRBV24-1 ASB14 ZFC3H1 SERPINB2 GOLGA5P1
HMGN1P2 QRSL1P3 AC011933.2 MED13 TICAM1 SP1 ANGPTL7 AL691477.1 AC140076.1 NIN SIN3A LRCH3 SIMC1 PRDM14 SLAIN2 CFAP206 AGO1 PDE4B RPLP2 CXCL5 ATP6V0A2 RP11-288K12.1 RP11-253I19.4 MTRNR2L8 MAP3K9
RP13-198D9.4 MTRNR2L7 RP11-662B19.1 BIRC3 GDF5-AS1 RP1-261D10.1 NFATC2 AL353898.1 IGHV2-26 RP11-570L14.1 ODCP RP11-397P13.6 RSBN1 NFAT5 PHF12 DCAKD IGHV5-78 NPAT IGHVII-28-2 PRORY YWHAQP5 RP11-537I16.2 ZNF721 GYG2P1 IGKJ4

Transcription factor: REL (REL proto-oncogene, NF-kB subunit)
